Organism: Homo sapiens
Source: Enrichr library GeneSigDB
Set type: gene signatures transcribed from tables of published papers
Resource: https://pubmed.ncbi.nlm.nih.gov/22110038/

Genes (57):
- AGO4 (argonaute RISC component 4)
- AMIGO2 (adhesion molecule with Ig like domain 2)
- AP000642.1
- ARHGAP29 (Rho GTPase activating protein 29)
- CIRBP (cold inducible RNA binding protein)
- CSPP1 (centrosome and spindle pole associated protein 1)
- CYYR1 (cysteine and tyrosine rich 1)
- DAAM1 (dishevelled associated activator of morphogenesis 1)
- DNAH10 (dynein axonemal heavy chain 10)
- EFCAB7 (EF-hand calcium binding domain 7)
- EGFEM1P (EGF like and EMI domain containing 1, pseudogene)
- FAM162B (family with sequence similarity 162 member B)
- FTX (FTX transcript, XIST regulator)
- GOLGA8B (golgin A8 family member B)
- HHEX (hematopoietically expressed homeobox)
- HIF3A (hypoxia inducible factor 3 subunit alpha)
- HMGN3 (high mobility group nucleosomal binding domain 3)
- HPGD (15-hydroxyprostaglandin dehydrogenase)
- IREB2 (iron responsive element binding protein 2)
- KIT (KIT proto-oncogene, receptor tyrosine kinase)
- KITLG (KIT ligand)
- KLF8 (KLF transcription factor 8)
- LEPROT (leptin receptor overlapping transcript)
- LUC7L3 (LUC7 like 3 pre-mRNA splicing factor)
- MASP2 (MBL associated serine protease 2)
- MCUR1 (mitochondrial calcium uniporter regulator 1)
- MIR568 (microRNA 568)
- MIR570 (microRNA 570)
- NAA35 (N-alpha-acetyltransferase 35, NatC auxiliary subunit)
- NSD3 (nuclear receptor binding SET domain protein 3)
- ORC2 (origin recognition complex subunit 2)
- PHACTR2 (phosphatase and actin regulator 2)
- PLEKHH2 (pleckstrin homology, MyTH4 and FERM domain containing H2)
- PMS2P5 (PMS1 homolog 2, mismatch repair system component pseudogene 5)
- PNISR (PNN interacting serine and arginine rich protein)
- POLI (DNA polymerase iota)
- PPP1R3C (protein phosphatase 1 regulatory subunit 3C)
- PTCH1 (patched 1)
- PYROXD1 (pyridine nucleotide-disulphide oxidoreductase domain 1)
- QKI (QKI, KH domain containing RNA binding)
- RBM26 (RNA binding motif protein 26)
- RCBTB1 (RCC1 and BTB domain containing protein 1)
- RP9 (RP9 pre-mRNA splicing factor)
- RUNX1T1 (RUNX1 partner transcriptional co-repressor 1)
- SEMA6D (semaphorin 6D)
- SLC12A2 (solute carrier family 12 member 2)
- SLIT2 (slit guidance ligand 2)
- SRSF8 (serine and arginine rich splicing factor 8)
- TNFRSF19 (TNF receptor superfamily member 19)
- YY1 (YY1 transcription factor)
- ZNF182 (zinc finger protein 182)
- ZNF207 (zinc finger protein 207)
- ZNF248 (zinc finger protein 248)
- ZNF30 (zinc finger protein 30)
- ZNF302 (zinc finger protein 302)
- ZNF44 (zinc finger protein 44)
- ZNF84 (zinc finger protein 84)

Gene list: 18849563-SuppTable2
Study: PMID:18849563
